Set: Carcinoma, Transitional Cell
Species: Homo sapiens
Database: Harmonizome dataset HuGE Navigator Gene-Phenotype Associations
Set type: phenotype
Association: gene-phenotype associations by automated GWAS curation
Measurement: genetic association by text-mining

Genes (105):
APEX1 ARID1A ARL6IP5 BIRC5 BRAF BRIP1 CCL2 CCND1 CCND3 CDH1 CDKN1A CDKN2A CDKN2B COLCA1 CXCL12 CXCL8 CYP1A1 CYP1A2 CYP2C19 CYP2C9 CYP2D6 CYP2E1 CYP3A4 CYP3A5 EGFR
EPHX1 ERBB2 ERCC2 ERCC5 ESPL1 FAS FASLG FGFR1 FGFR3 FGFR4 GNAS GNB3 GPX1 GSTA1 GSTM1 GSTM3 GSTP1 GSTT1 HGF HIF1A HLA-G HRAS IGFBP3 IL1B IL1RN
IL4 IL6 KRAS MDM2 MLH1 MMP1 MMP2 MMP3 MMP8 MMP9 MSH2 MSH6 MTHFR MTR MTRR NAT1 NAT2 NBN NF1 NOS2 NOS3 NQO2 NRAS OGG1 PIK3CA
PLAU POLB PRKDC PTGS2 RAD51 RB1 SMAD7 SOD2 SREBF2 STAG2 SULT1A1 TACC3 TCEAL1 TERT TGFBR1 TNF TP53 TP63 TSC1 UGT1A10 UGT1A8 UGT2B7 VEGFA XPC XRCC1
XRCC2 XRCC3 XRCC4 XRCC6 ZNF350
